replication fork progression beyond termination site
Saccharomyces cerevisiae S288C, Gene Ontology annotations

Regulation of DNA replication by a mechanism that allows a DNA replication fork to progress beyond a termination site, which is a region containing fork pausing elements that influence the progression and merging of DNA replication forks.

Identifier: GO:0097046
Parent terms: is a regulation of DNA replication termination
Aspect: biological process
Evidence codes: IMP mutant phenotype

Genes annotated directly (2):
- TOP2 (DNA topoisomerase 2): involved in, IMP PMID:20797631
- RRM3 (DNA helicase): involved in, IMP PMID:20797631
